# contractile actin filament bundle assembly

Organism: Mus musculus
Source: miEAA, miRPathDB GO Biological process mature

microRNAs (2):
mmu-miR-142a-5p mmu-miR-186-5p
